# PHLDA1

Organism: Homo sapiens
Source: miEAA, miRTarBase mature

microRNAs (24):
- hsa-miR-2116-3p
- hsa-miR-4316
- hsa-miR-4713-5p
- hsa-miR-5190
- hsa-miR-4524a-3p
- hsa-miR-26a-5p
- hsa-miR-648
- hsa-miR-4465
- hsa-miR-532-3p
- hsa-miR-527
- hsa-miR-6513-3p
- hsa-miR-518a-5p
- hsa-miR-31-5p
- hsa-miR-150-5p
- hsa-miR-19a-3p
- hsa-miR-181a-5p
- hsa-miR-203a-5p
- hsa-miR-375-3p
- hsa-miR-26b-5p
- hsa-miR-4276
- hsa-miR-19b-3p
- hsa-miR-1827
- hsa-miR-1297
- hsa-miR-595
